# UDP-D-xylose biosynthetic process

Organism: Drosophila melanogaster
Source: Gene Ontology annotations
Aspect: biological process
Evidence codes: IEA electronic annotation; IMP mutant phenotype

The chemical reactions and pathways resulting in the formation of UDP-D-xylose, uridinediphosphoxylose, a substance composed of xylose in glycosidic linkage with uridine diphosphate.

Genes annotated directly (1):
- Uxs (UDP-xylose synthase): involved in, IMP PMID:27129198; IEA

Identifier: GO:0033320
Synonyms: UDP-D-xylose anabolism; UDP-D-xylose biosynthesis; UDP-D-xylose formation; UDP-D-xylose synthesis
Parent terms: is a nucleotide-sugar biosynthetic process; is a UDP-D-xylose metabolic process
